Organism: Pseudomonas aeruginosa PAO1
Source: Gene Ontology annotations
Aspect: cellular component
Evidence codes: IEA electronic annotation

Genes annotated directly: part of, IEA (8):
rplV rplO rplB rpmD rplN rplJ rpmF rplA

Further genes annotated to more specific terms (23):
- PA4671 (50S ribosomal protein L25/general stress protein Ctc)
- rplC (50S ribosomal protein L3)
- rplD (50S ribosomal protein L4)
- rplE (50S ribosomal protein L5)
- rplF (50S ribosomal protein L6)
- rplI (50S ribosomal protein L9)
- rplK (50S ribosomal protein L11)
- rplL (50S ribosomal protein L7/L12)
- rplM (50S ribosomal protein L13)
- rplP (50S ribosomal protein L16)
- rplQ (50S ribosomal protein L17)
- rplR (50S ribosomal protein L18)
- rplS (50S ribosomal protein L19)
- rplT (50S ribosomal protein L20)
- rplU (50S ribosomal protein L21)
- rplW (50S ribosomal protein L23)
- rplX (50S ribosomal protein L24)
- rpmA (50S ribosomal protein L27)
- rpmB (50S ribosomal protein L28)
- rpmC (50S ribosomal protein L29)
- rpmG (50S ribosomal protein L33)
- rpmI (50S ribosomal protein L35)
- rpmJ1

GO term: large ribosomal subunit
The larger of the two subunits of a ribosome. Two sites on the ribosomal large subunit are involved in translation, namely the aminoacyl site (A site) and peptidyl site (P site).
Identifier: GO:0015934
Synonyms: ribosomal large subunit
Parent terms: is a ribosomal subunit
Child terms with annotated genes: cytosolic large ribosomal subunit (31)
